Organism: Schizosaccharomyces pombe
Source: Gene Ontology annotations
Aspect: biological process
Evidence codes: IEA electronic annotation; IMP mutant phenotype

Genes annotated directly (1):
- bqt4 (integral nuclear inner membrane protein Bqt4): involved in, IMP PMID:38825008

Genes annotated directly: involved in, IEA (7):
cnp3, cut14, cut2, cut3, ino80, psm1, psm3

Further genes annotated to more specific terms (209):
nbl1, bir1, rad21, mzt1, chl1, nup120, taz1, fta1, mis4, mis16, dhc1, mhf2, swi6, alp6, ies6, ten1, cnp1, rae1, ccq1, meu13, ies2, hht1, dad2, dad3, mph1,
cam1, dam1, naa50, csi1, snf21, cdc20, fta2, mrc1, bqt2, cut4, raf2, bqt1, mcp6, spc34, nup107, wdr8, clp1, psc3, top2, klp2, ssb2, cnd1, pli1, apc14, top1,
tlh2, kms1, rad1, cut7, orc4, nuc2, nup155, hrp1, scm3, pmt3, mis18, ams2, alp4, nbs1, dad5, stn1, pfh1, arp8, ssl3, exo1, spc7, nsk1, hrk1, cnl2, spc24,
apc5, sim4, dna2, mre11, rad26, est1, pci2, spc19, cnd2, wpl1, mde4, mis14, par1, eso1, dis1, dmc1, dad4, dad1, msh2, mis12, tlh1, fta7, mal2, ndc80, mis20,
tpz1, nnf1, sos7, peg1, mis6, rad31, ask1, slx1, rad50, dcc1, fta6, pku80, pku70, trt1, cnd3, cdc13, gtb1, pds5, bub1, pof8, paa1, hta1, hta2, nur1, klp6,
bqt3, rqh1, tel1, msd1, mal3, rec8, plo1, ase1, rad17, rik1, rti1, duo1, ssb1, nup189, pof3, reb1, spc25, mis17, gar1, nup131, ani1, mis15, rad3, cdc2, raf1,
par2, tbf1, rhp14, top3, iec3, hht2, ssb3, sor1, nda3, wip1, bub3, iec1, sgo1, fta3, gnr1, dlc1, rap1, moa1, bmc1, mis13, cut1, csm1, pcp1, ppa2, alp7,
rad9, mis19, nuf2, ark1, rad51, fta4, hht3, slx4, msh3, hus1, mad1, sap1, alp14, pkl1, pot1, nup132, tdp1, rec11, rad52, poz1, klp5, SPOM_SPAC9G1.08C, cnp20, ctf8, sad1,
rif1, sim3, sgo2, cut20, klp9, pms1, pic1, msh6, elg1

GO term: chromosome organization
A process that is carried out at the cellular level that results in the assembly, arrangement of constituent parts, or disassembly of chromosomes, structures composed of a very long molecule of DNA and associated proteins that carries hereditary information. This term covers covalent modifications at the molecular level as well as spatial relationships among the major components of a chromosome.
Identifier: GO:0051276
Synonyms: chromosome organisation; DNA condensation
Parent terms: is a organelle organization
Child terms with annotated genes: nucleotide-excision repair, DNA damage recognition (1); sister chromatid segregation (90); transcription-dependent tethering of RNA polymerase II gene DNA at nuclear periphery (8); sister chromatid cohesion (32); chromosome condensation (12); telomere organization (43); maintenance of DNA repeat elements (13); kinetochore organization (42); chromosome organization involved in meiotic cell cycle (38); DNA conformation change (5)
